Organism: Xenopus tropicalis
Source: Gene Ontology annotations
Aspect: biological process
Evidence codes: IBA biological aspect of ancestor

Genes annotated directly (1):
- nlrc5 (NLR family CARD domain containing 5): involved in, IBA

GO term: negative regulation of type I interferon-mediated signaling pathway
Any process that decreases the rate, frequency or extent of a type I interferon-mediated signaling pathway.
Identifier: GO:0060339
Synonyms: negative regulation of type I interferon-mediated signalling pathway
Parent terms: is a negative regulation of cytokine-mediated signaling pathway; is a negative regulation of innate immune response; is a regulation of type I interferon-mediated signaling pathway
Regulates: negatively regulates type I interferon-mediated signaling pathway
